dol-P-Man:Man(8)GlcNAc(2)-PP-Dol alpha-1,2-mannosyltransferase activity
Mus musculus, Gene Ontology annotations

Catalysis of the reaction: an alpha-D-Man-(1->2)-alpha-D-Man-(1->2)-alpha-D-Man-(1->3)-[alpha-D-Man-(1->2)-alpha-D-Man-(1->3)-[alpha-D-Man-(1->6)]-alpha-D-Man-(1->6)]-beta-D-Man-(1->4)-beta-D-GlcNAc-(1->4)-alpha-D-GlcNAc-diphospho-di-trans,poly-cis-dolichol + a di-trans,poly-cis-dolichyl beta-D-mannosyl phosphate = an alpha-D-Man-(1->2)-alpha-D-Man-(1->2)-alpha-D-Man-(1->3)-[alpha-D-Man-(1->2)-alpha-D-Man-(1->3)-[alpha-D-Man-(1->2)-alpha-D-Man-(1->6)]-alpha-D-Man-(1->6)]-beta-D-Man-(1->4)-beta-D-GlcNAc-(1->4)-alpha-D-GlcNAc-diphospho-di-trans,poly-cis-dolichol + a di-trans,poly-cis-dolichyl phosphate + H+.

Identifier: GO:0052918
Parent terms: is a alpha-1,2-mannosyltransferase activity; is a GlcNAc(2)-PP-Dol mannosyltransferase activity
Aspect: molecular function
Evidence codes: IEA electronic annotation; ISO sequence orthology; ISS sequence or structural similarity

Genes annotated directly (1):
- Alg9 (ALG9 alpha-1,2-mannosyltransferase): enables, IEA; ISS; ISO
